GO term: protein maturation
Species: Mus musculus
Database: Gene Ontology annotations
Description: Any process leading to the attainment of the full functional capacity of a protein.
Identifier: GO:0051604
Parent terms: is a protein metabolic process; part of gene expression
Child terms with annotated genes: protein folding (191); N-terminal protein amino acid acetylation (9); peptide pheromone maturation (1); peptidyl-hypusine biosynthetic process (2); protein lipoylation (5); attachment of GPI anchor to protein (5); protein processing (239); protein-tetrapyrrole linkage (1); protein activation cascade (28); CAAX-box protein maturation (8); GPI anchor remodelling (4); GPI anchored protein biosynthesis (33)
Aspect: biological process
Further genes annotated only to more specific terms: 451
Evidence codes: IBA biological aspect of ancestor; IDA direct assay; IEA electronic annotation; IGI genetic interaction; IMP mutant phenotype; ISO sequence orthology; ISS sequence or structural similarity

Genes annotated directly (44):
- Psen1 (presenilin 1): acts upstream of or within, IGI with Psen2 PMID:11943765; IGI with Psen2 (has input Nradd) PMID:15280425
- Tspan5 (tetraspanin 5): involved in, IDA (has input Adam10) PMID:23035126; IEA; ISO
- Cisd3 (CDGSH iron sulfur domain 3): involved in, ISS; IBA; ISO
- Gzmb (granzyme B): acts upstream of or within, ISO | involved in, IDA (part of defense response to bacterium; part of granzyme-mediated programmed cell death signaling pathway) PMID:35705808; IBA; ISO
- Furin (furin, paired basic amino acid cleaving enzyme): involved in, IDA PMID:26416966; IDA (part of protein maturation) PMID:26416966; IEA; ISO; 2 more
- Ero1a (endoplasmic reticulum oxidoreductase 1 alpha): acts upstream of or within, IGI with Prdx4 PMID:22981861; IGI with Ero1b PMID:22981861
- Tspan14 (tetraspanin 14): involved in, IMP (has input Adam10) PMID:23035126; IEA; ISO
- Metap1 (methionyl aminopeptidase 1): involved in, IDA PMID:35584702; IEA; ISO
- Casp1 (caspase 1): acts upstream of or within, ISO | involved in, IDA PMID:32109412; IDA (part of positive regulation of inflammatory response) PMID:32109412; IDA (part of defense response to bacterium) PMID:35705808; ISO
- Pam (peptidylglycine alpha-amidating monooxygenase): involved in, IDA PMID:9562574; ISO
- Zng1 (Zn regulated GTPase metalloprotein activator 1): involved in, IDA PMID:35584702; IBA
- Tspan33 (tetraspanin 33): involved in, IMP (has input Adam10) PMID:23035126; IBA; IEA; ISO
- Tspan17 (tetraspanin 17): involved in, IDA (has input Adam10) PMID:23035126; IEA
- Tspan15 (tetraspanin 15): involved in, IMP (has input Adam10) PMID:23035126; ISS; IEA; ISO
- Ggcx (gamma-glutamyl carboxylase): involved in, IMP PMID:17327402
- Tspan10 (tetraspanin 10): involved in, IDA (has input Adam10) PMID:23035126
- Atp7b (ATPase, copper transporting, beta polypeptide): acts upstream of or within, IMP (occurs in liver) PMID:16436657
- Rhbdf2 (rhomboid 5 homolog 2): involved in, IMP (has input Adam17) PMID:25546423
- Lmf1 (lipase maturation factor 1): acts upstream of or within, IDA (has input Lpl) PMID:17994020 | involved in, IEA; IBA
- Pcbp2 (poly(rC) binding protein 2): involved in, ISO (has output Dohh) PMID:24843120
- Pcbp1 (poly(rC) binding protein 1): involved in, ISO (has output Dohh) PMID:24843120
- Afg3l2 (AFG3-like AAA ATPase 2): involved in, IMP PMID:16239145; IEA; ISO
- Gzmc (granzyme C): acts upstream of or within, ISO | involved in, IBA; ISO
- Qpctl (glutaminyl-peptide cyclotransferase-like): acts upstream of or within, ISO PMID:18486145
- Casp8 (caspase 8): acts upstream of or within, ISO | involved in, IEA; ISO
- Dnajb11 (DnaJ heat shock protein family (Hsp40) member B11): involved in, ISS; IBA; IEA; ISO
- Ambp (alpha 1 microglobulin/bikunin precursor): acts upstream of or within, ISO PMID:8611630
- Serpinh1 (serine (or cysteine) peptidase inhibitor, clade H, member 1): acts upstream of or within, IMP (has input Col1a1) PMID:10995453
- Isca1 (iron-sulfur cluster assembly 1): involved in, IBA; ISO
- Casp4 (caspase 4, apoptosis-related cysteine peptidase): involved in, IDA (part of non-canonical inflammasome complex assembly) PMID:30135078
- Zdhhc20 (zinc finger, DHHC domain containing 20): involved in, IMP PMID:38198890
- Snapin (SNAP-associated protein): acts upstream of or within, IMP (occurs in neuron; occurs in lysosome) PMID:20920792
- Prdx4 (peroxiredoxin 4): acts upstream of or within, IGI with Ero1a PMID:22981861; IGI with Ero1b PMID:22981861
- Zmpste24 (zinc metallopeptidase, STE24): acts upstream of or within, ISO | involved in, IMP (has input Lmna) PMID:12235369; IDA (has input Lmna) PMID:17652517; IDA (has input Lmna) PMID:27462105; IEA; 1 more
- Lgmn (legumain): involved in, IDA PMID:37347855
- Aasdhppt (aminoadipate-semialdehyde dehydrogenase-phosphopantetheinyl transferase): involved in, ISS; IBA; IEA; ISO
- Tesc (tescalcin): involved in, ISS; ISO
- Ero1b (endoplasmic reticulum oxidoreductase 1 beta): acts upstream of or within, IMP PMID:20308425; IGI with Ero1a PMID:22981861; IGI with Prdx4 PMID:22981861
- Prss37 (serine protease 37): acts upstream of or within, IMP (occurs in sperm; has input Adam3) PMID:23553430 | involved in, IBA
- AK157302 (cDNA sequence AK157302): involved in, IBA; ISO
- Psen2 (presenilin 2): acts upstream of or within, IGI with Psen1 PMID:11943765
- Casp7 (caspase 7): involved in, IDA PMID:35705808; IEA; ISO
- Hhat (hedgehog acyltransferase): involved in, IDA PMID:15075292; IDA PMID:23112049; IEA; ISO
- Gzmk (granzyme K): acts upstream of or within, ISO | involved in, ISS; IBA; IEA; ISO

Genes annotated directly: involved in, IBA (31):
Atox1, Bola3, Cfd, Chchd4, Cma1, Cma2, Ctsg, Gzmd, Gzme, Gzmf, Gzmg, H13, Klk11, Klk13, Klk14, Klk15, Klk4, Klk7, Klk8, Mcpt1, Mcpt2, Mcpt4, Mcpt8, Mcpt9, Mcptl,
Naa11, Prph2, Prss51, Prss57, Prss58, Tasp1

Genes annotated directly: acts upstream of or within, ISO (29):
Aim2 Mapk14 Dpp9 Gbp5 Icmt Paqr3 Mapk11 Akt1 Nek7 Mbl2 Ogt Nlrp1a Pak2 Gsdmd Dpp8 Insig2 C1rb Fnta Map3k20 Zdhhc5 Nlrp6 Insig1 Zdhhc9 C3 Pck1
Map2k3 Map2k6 C1ra Prf1

Genes annotated directly: involved in, ISO (7):
- Cfb (complement factor B)
- Cox19 (cytochrome c oxidase assembly protein 19)
- Mbtps2 (membrane-bound transcription factor peptidase, site 2)
- Mecom (MDS1 and EVI1 complex locus)
- Naa15 (N(alpha)-acetyltransferase 15, NatA auxiliary subunit)
- Prdm16 (PR domain containing 16)
- Yae1d1 (Yae1 domain containing 1)

Genes annotated directly: involved in, IEA; ISO (13):
- Calr (calreticulin)
- Casp3 (caspase 3)
- Fxn (frataxin)
- Galnt2 (polypeptide N-acetylgalactosaminyltransferase 2)
- Dhps (deoxyhypusine synthase)
- Naa16 (N(alpha)-acetyltransferase 16, NatA auxiliary subunit)
- Mbtps1 (membrane-bound transcription factor peptidase, site 1)
- Casp9 (caspase 9)
- Gdpd2 (glycerophosphodiester phosphodiesterase domain containing 2)
- Glrx5 (glutaredoxin 5)
- Duoxa2 (dual oxidase maturation factor 2)
- Ftmt (ferritin mitochondrial)
- Cdc37 (cell division cycle 37)

Genes annotated directly: involved in, IBA; IEA; ISO (4):
Nfu1, Naa10, Isca2, Gzma

Genes annotated directly: involved in, ISS; IEA; ISO (9):
Aip, Ciao1, Cisd1, Cln5, LTO1, Rnf123, Tmem260, Ubac1, Ufsp1

Genes annotated directly: acts upstream of or within, ISO | involved in, ISO (7):
- C2 (complement C2)
- Ikbkb (inhibitor of kappaB kinase beta)
- C1s2 (complement component 1, s subcomponent 2)
- Masp1 (MBL associated serine protease 1)
- C1s1 (complement component 1, s subcomponent 1)
- Nlrp3 (NLR family, pyrin domain containing 3)
- Masp2 (MBL associated serine protease 2)

Genes annotated directly: involved in, IEA (4):
Immp2l, Bola2, Hsp90aa1, Immp1l

Genes annotated directly: involved in, IEA; ISS; IBA; ISO (5):
Mms19 Ciao2a Ciao2b Sec11c Sec11a

Genes annotated directly: involved in, IEA; IBA (6):
- Spcs1 (signal peptidase complex subunit 1 homolog (S. cerevisiae))
- Arxes1 (adipocyte-related X-chromosome expressed sequence 1)
- Lmf2 (lipase maturation factor 2)
- Spcs3 (signal peptidase complex subunit 3 homolog (S. cerevisiae))
- Spcs2 (signal peptidase complex subunit 2 homolog (S. cerevisiae))
- Arxes2 (adipocyte-related X-chromosome expressed sequence 2)
